DNA replication-dependent chromatin disassembly
Macaca mulatta, Gene Ontology annotations

The disruption of nucleosomes during DNA replication to allow the replication machinery to access the DNA.

Identifier: GO:0140889
Parent terms: is a chromatin organization
Aspect: biological process
Evidence codes: IEA electronic annotation

Genes annotated directly (3):
- ING4 (inhibitor of growth family member 4): involved in, IEA
- ING5 (inhibitor of growth family member 5): involved in, IEA
- KAT7 (lysine acetyltransferase 7): involved in, IEA
